Organism: Schizosaccharomyces pombe
Source: PomBase single-locus phenotype annotations

Genes whose perturbation gives this phenotype (6):
- did4 (ESCRT-III subunit protein DID4): did4delta (deletion, cell growth assay) PMID:29856841
- sst4 (ESCRT 0 complex subunit sst4): sst4delta (deletion, cell growth assay) PMID:29856841
- vps25 (ESCRT-II subunit protein VPS25): vps25delta (deletion, cell growth assay) PMID:29856841
- vps36 (ESCRT-II subunit protein VPS36): vps36delta (deletion, cell growth assay) PMID:29856841
- vps32 (ESCRT-III subunit protein Vps32): vps32delta (deletion, cell growth assay) PMID:29856841
- dot2 (ESCRT-II subunit protein Dot2): dot2delta (deletion, cell growth assay) PMID:29856841

Phenotype: resistance to amiodarone
An increased chemical resistance phenotype observed in the vegetative growth phase of the life cycle in which cells grow in the presence of a higher concentration of amiodarone than normal.
Identifier: FYPO:0006580
Synonyms: resistance to amiodarone during vegetative growth; resistant to amiodarone
Parent terms: is a increased resistance to chemical during vegetative growth
